GO term: N-acetyltransferase activity
Species: Danio rerio
Database: Gene Ontology annotations
Description: Catalysis of the transfer of an acetyl group to a nitrogen atom on the acceptor molecule.
Identifier: GO:0008080
Parent terms: is a acetyltransferase activity
Child terms with annotated genes: arylamine N-acetyltransferase activity (4); diamine N-acetyltransferase activity (2); protein N-acetyltransferase activity (25); alpha-aminoadipate acetyltransferase activity (1)
Aspect: molecular function
Evidence codes: IBA biological aspect of ancestor; IEA electronic annotation

Genes annotated directly (4):
- naa80 (N-alpha-acetyltransferase 80, NatH catalytic subunit): enables, IEA
- nat9 (N-acetyltransferase 9): enables, IEA
- sat2b (spermidine/spermine N1-acetyltransferase family member 2b): enables, IBA
- si:dkeyp-50b9.1 (si:dkeyp-50b9.1): enables, IBA

Genes annotated directly: enables, IEA; IBA (4):
nat8, nat8l2, nat14, aspnat

Further genes annotated to more specific terms (29):
- aldh7a1 (aldehyde dehydrogenase 7 family, member A1)
- atat1 (alpha tubulin acetyltransferase 1)
- crebbpa (CREB binding lysine acetyltransferase a)
- crebbpb (CREB binding lysine acetyltransferase b)
- ep300a (EP300 lysine acetyltransferase a)
- ep300b (EP300 lysine acetyltransferase b)
- esco1 (establishment of sister chromatid cohesion N-acetyltransferase 1)
- esco2 (establishment of sister chromatid cohesion N-acetyltransferase 2)
- gtf3c4 (general transcription factor IIIC subunit 4)
- kat14 (lysine acetyltransferase 14)
- kat2a (lysine acetyltransferase 2A)
- kat2b (lysine acetyltransferase 2B)
- kat5b (lysine acetyltransferase 5b)
- kat6a (lysine acetyltransferase 6A)
- kat6b (lysine acetyltransferase 6B)
- kat8 (lysine acetyltransferase 8)
- mcm3ap (minichromosome maintenance complex component 3 associated protein)
- meaf6 (MYST/Esa1-associated factor 6)
- naa20 (N-alpha-acetyltransferase 20, NatB catalytic subunit)
- naa30 (N-alpha-acetyltransferase 30, NatC catalytic subunit)
- naa40 (N-alpha-acetyltransferase 40, NatD catalytic subunit)
- naa50 (N-alpha-acetyltransferase 50, NatE catalytic subunit)
- naa60 (N-alpha-acetyltransferase 60, NatF catalytic subunit)
- ncoa3 (nuclear receptor coactivator 3)
- si:dkey-78a14.4 (si:dkey-78a14.4)
- si:rp71-1f1.4 (si:rp71-1f1.4)
- si:rp71-1f1.5 (si:rp71-1f1.5)
- si:rp71-1f1.6 (si:rp71-1f1.6)
- taf1 (TAF1 RNA polymerase II, TATA box binding protein (TBP)-associated factor)
